Organism: Mus musculus
Source: Mouse Genome Informatics, Mammalian Phenotype annotations of single-gene genotypes

Genes whose perturbation gives this phenotype (8):
- Agbl5 (ATP/GTP binding protein-like 5): Agbl5<tm1.2Ics>/Agbl5<tm1.2Ics> PMID:30635446
- Ccdc146 (coiled-coil domain containing 146): Ccdc146<em1Cya>/Ccdc146<em1Cya> PMID:38038747
- Cep78 (centrosomal protein 78): Cep78<em1Xjg>/Cep78<em1Xjg> PMID:36756949
- Dcaf17 (DDB1 and CUL4 associated factor 17): Dcaf17<tm1.1Assi>/Dcaf17<tm1.1Assi> PMID:29907856
- Katnal2 (katanin p60 subunit A-like 2): Katnal2<m1Anu>/Katnal2<m1Anu> PMID:29136647
- Katnb1 (katanin p80 (WD40-containing) subunit B 1): Katnb1<taily>/Katnb1<taily> PMID:22654669
- Lrguk (leucine-rich repeats and guanylate kinase domain containing): Lrguk<Kaos>/Lrguk<Kaos> PMID:25781171
- Spata20 (spermatogenesis associated 20): Spata20<Tn(pb-Act-RFP)1.1Zhu>/Spata20<Tn(pb-Act-RFP)1.1Zhu> PMID:29247744

Phenotype: abnormal manchette perinuclear ring morphology
any structural morphology of the ring-like portion of the manchette that surrounds the base of the elongating spermatid nucleus below the acroplaxome marginal ring and plays a key role in shaping the nucleus and the sperm head; microtubules extend from the perinuclear ring into the cytoplasm and/or basal body of the spermatid
Identifier: MP:0031373
Parent terms: is a abnormal manchette morphology
